GO term: glycine cleavage complex
Species: Xenopus laevis
Database: Gene Ontology annotations
Description: A protein complex that catalyzes the reversible oxidation of glycine. In E. coli, it has four components: dihydrolipoamide dehydrogenase, glycine dehydrogenase (decarboxylating), lipoyl-GcvH-protein and aminomethyltransferase, also known as L, P, H, and T.
Identifier: GO:0005960
Synonyms: glycine cleavage system; glycine decarboxylase complex; glycine dehydrogenase (decarboxylating) complex; glycine synthase complex
Parent terms: is a oxidoreductase complex; is a transferase complex
Aspect: cellular component
Evidence codes: IEA electronic annotation

Genes annotated directly (2):
- amt.L (aminomethyltransferase L homeolog): part of, IEA
- gcsh.L (glycine cleavage system protein H (aminomethyl carrier) L homeolog): part of, IEA
